Gene set: Vogt-Koyanagi-Harada disease ORPHA:3437
Species: Homo sapiens
Database: Enrichr library Orphanet Augmented 2021
Set type: genes associated with a disease
Resource: http://www.orphadata.org/

Genes (102):
- CTSS (cathepsin S)
- IL16 (interleukin 16)
- CASP8 (caspase 8)
- LSP1 (lymphocyte specific protein 1)
- TRIM38 (tripartite motif containing 38)
- APOL3 (apolipoprotein L3)
- TLR1 (toll like receptor 1)
- SAMD9L (sterile alpha motif domain containing 9 like)
- RAC2 (Rac family small GTPase 2)
- GMFG (glia maturation factor gamma)
- PLEK (pleckstrin)
- TAGAP (T cell activation RhoGTPase activating protein)
- MEI1 (meiotic double-stranded break formation protein 1)
- SNX20 (sorting nexin 20)
- TRAC (T cell receptor alpha constant)
- LY96 (lymphocyte antigen 96)
- APBB1IP (amyloid beta precursor protein binding family B member 1 interacting protein)
- CLEC2B (C-type lectin domain family 2 member B)
- BIN2 (bridging integrator 2)
- IRAK4 (interleukin 1 receptor associated kinase 4)
- MLKL (mixed lineage kinase domain like pseudokinase)
- NMI (N-myc and STAT interactor)
- CCR7 (C-C motif chemokine receptor 7)
- CASP4 (caspase 4)
- DOCK2 (dedicator of cytokinesis 2)
- CYLD (CYLD lysine 63 deubiquitinase)
- SP110 (SP110 nuclear body protein)
- SELPLG (selectin P ligand)
- IRF1 (interferon regulatory factor 1)
- OAS2 (2'-5'-oligoadenylate synthetase 2)
- PSMB9 (proteasome 20S subunit beta 9)
- CD69 (CD69 molecule)
- IL2RG (interleukin 2 receptor subunit gamma)
- STK17B (serine/threonine kinase 17b)
- SP140 (SP140 nuclear body protein)
- EVI2B (ecotropic viral integration site 2B)
- SLAMF6 (SLAM family member 6)
- SLAMF7 (SLAM family member 7)
- GPR65 (G protein-coupled receptor 65)
- SRGN (serglycin)
- TAP1 (transporter 1, ATP binding cassette subfamily B member)
- PYHIN1 (pyrin and HIN domain family member 1)
- TNFSF8 (TNF superfamily member 8)
- SASH3 (SAM and SH3 domain containing 3)
- GVINP1 (GTPase, very large interferon inducible pseudogene 1)
- BTN3A1 (butyrophilin subfamily 3 member A1)
- CYTIP (cytohesin 1 interacting protein)
- FCMR (Fc mu receptor)
- PTPN22 (protein tyrosine phosphatase non-receptor type 22)
- HCST (hematopoietic cell signal transducer)
- ITGB7 (integrin subunit beta 7)
- TNFAIP8 (TNF alpha induced protein 8)
- ALOX5AP (arachidonate 5-lipoxygenase activating protein)
- VNN2 (vanin 2)
- ICOS (inducible T cell costimulator)
- FAS (Fas cell surface death receptor)
- MYO1G (myosin IG)
- GBP5 (guanylate binding protein 5)
- GPR174 (G protein-coupled receptor 174)
- TNFAIP3 (TNF alpha induced protein 3)
- GPR132 (G protein-coupled receptor 132)
- CASP1 (caspase 1)
- GBP2 (guanylate binding protein 2)
- SP100 (SP100 nuclear body protein)
- CD2 (CD2 molecule)
- SLAMF1 (signaling lymphocytic activation molecule family member 1)
- ITGB2 (integrin subunit beta 2)
- LPXN (leupaxin)
- TRAT1 (T cell receptor associated transmembrane adaptor 1)
- TMEM71 (transmembrane protein 71)
- CARD16 (caspase recruitment domain family member 16)
- STX11 (syntaxin 11)
- PHF11 (PHD finger protein 11)
- EVI2A (ecotropic viral integration site 2A)
- BCL2A1 (BCL2 related protein A1)
- CD48 (CD48 molecule)
- SAMD9 (sterile alpha motif domain containing 9)
- SELL (selectin L)
- IL12RB1 (interleukin 12 receptor subunit beta 1)
- IRF2 (interferon regulatory factor 2)
- BTN3A3 (butyrophilin subfamily 3 member A3)
- PTPRC (protein tyrosine phosphatase receptor type C)
- B2M (beta-2-microglobulin)
- HCLS1 (hematopoietic cell-specific Lyn substrate 1)
- ITGAL (integrin subunit alpha L)
- P2RY10 (P2Y receptor family member 10)
- SP140L (SP140 like nuclear body protein)
- NLRC5 (NLR family CARD domain containing 5)
- TRAF3IP3 (TRAF3 interacting protein 3)
- IL7R (interleukin 7 receptor)
- PATL2 (PAT1 homolog 2)
- ELF1 (E74 like ETS transcription factor 1)
- GPR183 (G protein-coupled receptor 183)
- APOBEC3G (apolipoprotein B mRNA editing enzyme catalytic subunit 3G)
- TANK (TRAF family member associated NFKB activator)
- GIMAP2 (GTPase, IMAP family member 2)
- S1PR4 (sphingosine-1-phosphate receptor 4)
- TRIM22 (tripartite motif containing 22)
- BIRC3 (baculoviral IAP repeat containing 3)
- GLIPR1 (GLI pathogenesis related 1)
- ARHGAP30 (Rho GTPase activating protein 30)
- CYTH4 (cytohesin 4)
